# mRNA destabilization

Organism: Aspergillus nidulans FGSC A4
Source: Gene Ontology annotations
Aspect: biological process
Evidence codes: IEA electronic annotation

Any process that decreases the stability of an mRNA molecule, making it more vulnerable to degradative processes. Messenger RNA is the intermediate molecule between DNA and protein. It includes UTR and coding sequences. It does not contain introns.

Genes annotated directly (1):
- cpcB (guanine nucleotide-binding protein subunit beta): involved in, IEA

Further genes annotated to more specific terms (23):
- ANIA_00767 (putative small nuclear ribonucleoprotein (LSM7))
- ANIA_02080 (translation termination factor GTPase eRF3)
- ANIA_02751 (protein pat1)
- ANIA_03669 (CCR4-NOT core subunit CAF40)
- ANIA_04585 (uncharacterized protein)
- ANIA_04965 (CCR4-NOT core subunit CDC39)
- ANIA_05898 (CCR4-NOT core subunit CDC36)
- ANIA_06587 (mRNA-binding protein PUF3)
- ANIA_07298 (endonuclease/exonuclease/phosphatase family protein)
- ANIA_07474 (putative RNA binding protein Jsn1)
- ANIA_07492 (putative mRNA decapping hydrolase)
- ANIA_07554 (oxidative DNA demethylase)
- ANIA_07628 (CCR4-NOT core DEDD family RNase subunit POP2)
- ANIA_07746 (protein dcp1)
- ANIA_07748 (protein cutA)
- ANIA_10010 (decapping enzyme complex catalytic subunit DCP2)
- ANIA_10228 (CCR4-NOT core ubiquitin-protein ligase subunit MOT2)
- ANIA_10719 (U4/U6-U5 snRNP complex subunit LSM6)
- ccr4
- LSM4
- pan2
- pan3
- vts1

Identifier: GO:0061157
Parent terms: is a negative regulation of gene expression; is a regulation of mRNA stability; is a RNA destabilization; is a positive regulation of mRNA catabolic process
Child terms with annotated genes: nuclear-transcribed mRNA catabolic process, deadenylation-dependent decay (22); polyuridylation-dependent mRNA catabolic process (1)
